Organism: Homo sapiens
Source: DSigDB
Evidence: text mining of abstracts

Genes named with it (7):
- TNF (tumor necrosis factor): PMID 21910170, 22580027, 22075493, 20006963, 20006963, 20495297
- IFNG (interferon gamma): PMID 20182448, 20003567, 23933131, 22580027, 22951188, 20495297
- NELFCD (negative elongation factor complex member C/D): PMID 20567134, 20182448, 21272050, 23656737, 22944277, 21910170
- IL4 (interleukin 4): PMID 23190881, 21272050, 22999682, 24021980, 22075493, 22951188
- IL1B (interleukin 1 beta): PMID 23236833, 20006963, 20006963, 24192330, 19846588, 19657354
- IL2 (interleukin 2): PMID 22944277, 20495297, 20495297, 22381623, 24192330
- IL10 (interleukin 10): PMID 23656737, 20003567, 21236239, 20495297, 20495297, 19846588

Compound: 2,4-Dinitrofluorobenzene
